Organism: Drosophila melanogaster
Source: Alliance of Genome Resources disease annotations
Evidence codes: IEA electronic annotation

Associated genes (1):
- S1P (Site-1 protease): implicated via orthology, IEA based on MBTPS1 (Hsa)

Disease: cataract, alopecia, oral mucosal disorder, and psoriasis-like syndrome
A syndrome characterized by early-onset lens cataract, generalized nonscarring alopecia, oral mucosal disorder, and severe psoriasiform skin lesions affecting the scalp, facial, inguinal region, buttocks and lower extremities that has material basis in compound heterozygous mutation in the MBTPS1 gene on chromosome 1p21.
Identifier: DOID:0070789
Synonyms: CAOP; CAOP syndrome
Parent terms: is a autosomal recessive disease; is a syndrome
